Organism: Homo sapiens
Source: Enrichr library HuBMAP ASCTplusB augmented 2022
Set type: marker genes of a cell type
Resource: https://hubmapconsortium.github.io/ccf-asct-reporter/

Genes (110):
ADGRG2, AFAP1L2, AP1S1, AP2S1, APOE, APOLD1, ARF5, ARNT2, ATP5F1B, ATP5MC3, BEX1, BIRC5, BRF2, C17orf67, C2, C3orf52, C4orf46, CAMK2B, CCDC149, CD1A, CD1D, CDC25C, CDCA8, CDK4, CDK5,
CDKN2D, CENPA, CENPQ, CENPW, CFL1, CIB2, CKAP2L, CKS2, CLDN3, CLDN4, COL1A1, COPS6, COX8A, CYP2U1, DLGAP5, DRG1, DYNLL1, EIF5A, ENKD1, FBXL12, GTSE1, H2AZ1, HADH, HES6, HJURP,
HNRNPAB, IDNK, KIF19, KNSTRN, LETM1, LRRC20, LYPLA2, MAP1B, MAP6D1, MDH1, MKNK1, MNS1, MOB1B, MTFR2, MXD1, MYH14, MYL6, NAT14, NCCRP1, NEK2, NNAT, NOP10, NUSAP1, PAFAH2, PARD6G,
PARPBP, PCSKIN, PIMREG, PKN3, PTGIS, RAB40C, RAC1, RAD51AP1, RBP5, RCAN1, SAC3D1, SEM1, SIVA1, SLC22A23, SLC25A11, SLC25A4, SLC25A5, SLIT1, SMPD3, SNRPB, STK32C, SUMO2, SV2B, TM9SF1, TMEM119,
TTYH2, TUBA1A, TUBA1C, TUBG1, UACA, VPS25, XRCC4, YWHAH, ZNF280D, ZWINT

Gene set: Neuro-Medullary Thymic Epithelial cell - Thoracic Thymus
